# negative regulation of Wnt signaling pathway, planar cell polarity pathway

Organism: Mus musculus
Source: Gene Ontology annotations
Aspect: biological process
Evidence codes: IGI genetic interaction

Any process that stops, prevents, or reduces the frequency, rate or extent of the Wnt signaling pathway, planar cell polarity pathway.

Genes annotated directly (4):
- Lrp6 (low density lipoprotein receptor-related protein 6): acts upstream of or within, IGI with Wnt5a (negatively regulates neural tube closure) PMID:19056682; IGI with Wnt5a (negatively regulates outflow tract morphogenesis) PMID:19056682; IGI with Wnt5a (negatively regulates cardiac right atrium morphogenesis) PMID:19056682; IGI with Wnt5a (negatively regulates pericardium morphogenesis) PMID:19056682; 2 more
- Sfrp1 (secreted frizzled-related protein 1): acts upstream of or within, IGI with Sfrp2 (negatively regulates axis elongation; negatively regulates Wnt signaling pathway, planar cell polarity pathway) PMID:18257070; IGI with Sfrp5 (negatively regulates axis elongation; negatively regulates Wnt signaling pathway, planar cell polarity pathway) PMID:18257070; IGI with Vangl2 (negatively regulates axis elongation; negatively regulates Wnt signaling pathway, planar cell polarity pathway) PMID:18257070
- Sfrp2 (secreted frizzled-related protein 2): acts upstream of or within, IGI with Sfrp5 (occurs in embryo; negatively regulates axis elongation) PMID:18257070; IGI with Vangl2 (occurs in embryo; negatively regulates axis elongation) PMID:18257070; IGI with Sfrp1 (occurs in embryo; negatively regulates axis elongation) PMID:18257070
- Sfrp5 (secreted frizzled-related sequence protein 5): acts upstream of or within, IGI with Sfrp2 (occurs in embryo; negatively regulates axis elongation) PMID:18257070; IGI with Vangl2 (occurs in embryo; negatively regulates axis elongation) PMID:18257070; IGI with Sfrp1 (occurs in embryo; negatively regulates axis elongation) PMID:18257070

Identifier: GO:0141113
Parent terms: is a negative regulation of non-canonical Wnt signaling pathway; is a regulation of Wnt signaling pathway, planar cell polarity pathway
Regulates: negatively regulates Wnt signaling pathway, planar cell polarity pathway
